# small molecule transport: increased (sulfite)

Organism: Saccharomyces cerevisiae S288C
Source: Saccharomyces Genome Database phenotype annotations

Genes whose perturbation gives this phenotype (2):
- SSU1 (Ssu1p): overexpression, classical genetics PMID:10870099
- FZF1 (Fzf1p): unspecified, classical genetics PMID:10870099

Parent terms: is a small molecule transport: increased
